Muscarinic acetylcholine receptor M3 (CHRM3)
Therapeutic Target Database, successful target

Gene: CHRM3
Synonyms: M3 receptor; CHRM3
Class: GPCR rhodopsin
Function: The muscarinic acetylcholine receptor mediates various cellular responses, including inhibition of adenylate cyclase, breakdown of phosphoinositides and modulation of potassium channels through the action of G proteins. Primary transducing effect is Pi turnover.

Drugs by highest clinical status
Approved: Methscopolamine Bromide (modulator); LAS-34273 (antagonist); Tolterodine (antagonist); Solifenacin (antagonist); Cevimeline (agonist); Succinylcholine (antagonist); Ipratropium (modulator); Tiotropium (antagonist); Darifenacin (antagonist); Methacholine Chloride (modulator); SMT-D002 (agonist); Methylscopolamine (antagonist); ACECLIDINE (inhibitor)
Phase 2: TRN-157 (antagonist); Tarafenacin (antagonist)
Phase 1: CHF 5407 (modulator)
Discontinued in Phase 3: Zamifenacin (antagonist)
Discontinued in Phase 2: PSD-506 (modulator)
Discontinued in Phase 1: Revatropate (modulator)
Terminated: Alvameline (modulator)
Investigative: Nocardimicin C (inhibitor); 3-(1-carbamoyl-1,1-diphenylmethyl)-1-(4-methoxyphenylethyl)pyrrolidine (APP) (antagonist); Noccardimicin E (inhibitor); Olterodine (antagonist); NOCARDIMICIN A (inhibitor); 4-DAMP (antagonist); J-104135 (agonist); Oxybutynine (antagonist); Nocardimicin D (inhibitor); AE-9C90CB (antagonist); Nocardimicin F (inhibitor); silahexocyclium (antagonist); ML381 (antagonist); McN-A-343 (agonist); WIN 62,577 (modulator (allosteric modulator)); NNC 11-1314 (agonist); VU0255035 (antagonist); [3H]QNB (antagonist); lithocholylcholine (antagonist); UH-AH 37 (antagonist); DAU-5750 (modulator); WIN 51,708 (modulator (allosteric modulator)); thiochrome (modulator (allosteric modulator)); NNC 11-1585 (agonist); tripitramine (antagonist); hexahydrosiladifenidol (antagonist); Go7874 (modulator (allosteric modulator)); N-chloromethyl-brucine (modulator (allosteric modulator)); N-benzyl brucine (modulator (allosteric modulator)); NNC 11-1607 (agonist); [3H]oxotremorine-M (agonist); brucine (modulator (allosteric modulator)); guanylpirenzepine (antagonist); arecaidine propargyl ester (agonist); p-F-HHSiD (antagonist); furtrethonium (agonist); DAU-5884 (modulator); vinburnine (modulator (allosteric modulator)); pentylthio-TZTP (agonist); hexahydrodifenidol (antagonist); methylfurmethide (agonist); 1,1-diphenyl-2-(3-tropanyl)ethanol (inhibitor); PTAC (antagonist); UCB-101333-3 (inhibitor); Propionic acid 8-aza-bicyclo[3.2.1]oct-6-yl ester (inhibitor); Cremastrine (inhibitor); Acetic acid 8-aza-bicyclo[3.2.1]oct-6-yl ester (inhibitor); GNF-PF-5618 (inhibitor); 1-Methyl-1-(4-pyrrolidin-1-yl-but-2-ynyl)-urea (inhibitor); 1'-Benzyl-3-phenyl-[3,4']bipiperidinyl-2,6-dione (inhibitor); 2,8-Dimethyl-1-oxa-8-aza-spiro[4.5]decan-3-one (inhibitor); FM1-10 (inhibitor); 3-Methyl-7-pyrrolidin-1-yl-hept-5-yn-2-one (inhibitor); 3-(3-benzylamino)-piperidin-2-one (inhibitor); BRL-55473 (inhibitor); 6-Dimethylamino-2-methyl-hex-4-ynal oxime (inhibitor); FM1-43 (inhibitor); 7-Pyrrolidin-1-yl-hept-5-yn-2-one (inhibitor); N-(4-Dimethylamino-but-2-ynyl)-N-methyl-acetamide (inhibitor); Benzoic acid 8-aza-bicyclo[3.2.1]oct-6-yl ester (inhibitor)
Investigative: SULFOARECOLINE (inhibitor); 3-Tetrazol-2-yl-1-aza-bicyclo[2.2.2]octane (inhibitor); 7-Dimethylamino-3-methyl-hept-5-yn-2-one (inhibitor); N-methoxyquinuclidine-3-carboximidoyl chloride (inhibitor); 7-Dimethylamino-hept-5-yn-2-one (inhibitor); 2-Methyl-6-pyrrolidin-1-yl-hex-4-ynal oxime (inhibitor); N-methoxyquinuclidine-3-carboximidoyl fluoride (inhibitor); FLUMEZAPINE (inhibitor); ISOLOXAPINE (inhibitor); A-987306 (inhibitor); ISOCLOZAPINE (inhibitor); 4-(4-butylpiperidin-1-yl)-1-o-tolylbutan-1-one (inhibitor)
